# microcephaly with or without chorioretinopathy, lymphedema, or mental retardation

Organism: Drosophila melanogaster
Source: Alliance of Genome Resources disease annotations
Evidence codes: IEA electronic annotation

A syndrome characterized by variable expression of microcephaly, ocular disorders including chorioretinopathy, congenital lymphedema of the lower limbs, and mild to moderate intellectual disability.

Associated genes (1):
- Klp61F (Kinesin-like protein at 61F): implicated, CEA (P{GD14149}unspecified) PMID:32579612 | implicated via orthology, IEA based on KIF11 (Hsa)

Identifier: DOID:0060349
Synonyms: CDMMR syndrome; chorioretinal dysplasia-microcephaly-mental retardation syndrome; KIF11-RELATED CONDITION; KIF11-RELATED DISORDERS; lymphedema and retinal folds with ficrocephaly and microphthalmos; lymphedema and retinal folds with microcephaly and microphthalmos
Parent terms: is a autosomal dominant disease; is a intellectual disability; is a microcephaly; is a syndrome; is a lymphedema; is a Facies; is a Retinal Dysplasia
